microRNA set: TMEM129
Species: Homo sapiens
Database: miEAA, miRTarBase mature

microRNAs (1):
hsa-miR-324-5p
